Linoleic Acid
Homo sapiens, Enrichr library PhenGenI Association 2021

Set type: genes mapped to variants associated with a trait
Resource: https://www.ncbi.nlm.nih.gov/gap/phegeni

Genes (26):
- DAGLA (diacylglycerol lipase alpha)
- ENSAP2 (endosulfine alpha pseudogene 2)
- FADS1 (fatty acid desaturase 1)
- FADS2 (fatty acid desaturase 2)
- FAM133CP (family with sequence similarity 133 member C, pseudogene)
- FAT1P1 (FAT atypical cadherin 1 pseudogene 1)
- FEN1 (flap structure-specific endonuclease 1)
- FGD2 (FYVE, RhoGEF and PH domain containing 2)
- GXYLT1 (glucoside xylosyltransferase 1)
- H2BC9 (H2B clustered histone 9)
- H3C8 (H3 clustered histone 8)
- KBTBD12 (kelch repeat and BTB domain containing 12)
- LINC00844 (long independently transcribed non-coding RNA 844)
- LINC01163 (long independently transcribed non-coding RNA 1163)
- LPCAT3 (lysophosphatidylcholine acyltransferase 3)
- LRRTM4 (leucine rich repeat transmembrane neuronal 4)
- MAST4 (microtubule associated serine/threonine kinase family member 4)
- MIR5702 (microRNA 5702)
- MIR6870 (microRNA 6870)
- MKI67 (marker of proliferation Ki-67)
- MTCH1 (mitochondrial carrier 1)
- NYAP2 (neuronal tyrosine-phosphorylated phosphoinositide-3-kinase adaptor 2)
- PLA2G2A (phospholipase A2 group IIA)
- PLA2G5 (phospholipase A2 group V)
- RNU7-51P (RNA, U7 small nuclear 51 pseudogene)
- SH3GL3 (SH3 domain containing GRB2 like 3, endophilin A3)
